Organism: Homo sapiens
Source: Harmonizome dataset GO Biological Process Annotations 2025
Set type: biological process
Association: gene-biological process associations from curated gene annotations
Measurement: association by literature curation

Genes (19):
- BMPER (BMP binding endothelial regulator)
- CLIC3 (CLIC family member 3)
- DLL1 (delta like canonical Notch ligand 1)
- DSG2 (desmoglein 2)
- FGF1 (fibroblast growth factor 1)
- FGF13 (fibroblast growth factor 13)
- FUT1 (fucosyltransferase 1 (H blood group))
- ITGA5 (integrin subunit alpha 5)
- JAK1 (Janus kinase 1)
- JMJD8 (jumonji domain containing 8)
- KLF4 (KLF transcription factor 4)
- PDPK1 (3-phosphoinositide dependent protein kinase 1)
- PKM (pyruvate kinase M1/2)
- S100A1 (S100 calcium binding protein A1)
- SMAD1 (SMAD family member 1)
- TGM2 (transglutaminase 2)
- TJP1 (tight junction protein 1)
- TNN (tenascin N)
- VEGFA (vascular endothelial growth factor A)

Set: positive regulation of sprouting angiogenesis
Any process that activates or increases the frequency, rate or extent of sprouting angiogenesis. (Gene Ontology, GO_1903672)
Link: http://amigo.geneontology.org/amigo/term/GO:1903672
